hindbrain development
Rattus norvegicus, Gene Ontology annotations

The process whose specific outcome is the progression of the hindbrain over time, from its formation to the mature structure. The hindbrain is the posterior of the three primary divisions of the developing chordate brain, or the corresponding part of the adult brain (in vertebrates, includes the cerebellum, pons, and medulla oblongata and controls the autonomic functions and equilibrium).

Identifier: GO:0030902
Synonyms: rhombencephalon development
Parent terms: is a animal gross anatomical part developmental process; part of brain development
Child terms with annotated genes: cell differentiation in hindbrain (34); cell proliferation in hindbrain (8); cell migration in hindbrain (23); rhombomere development (9); medulla oblongata development (5); hindbrain morphogenesis (64); hindbrain maturation (7); fourth ventricle development (2); metencephalon development (180)
Aspect: biological process
Evidence codes: IDA direct assay; IEA electronic annotation; IEP expression pattern; IMP mutant phenotype; ISO sequence orthology; ISS sequence or structural similarity

Genes annotated directly (13):
- Bmp5 (bone morphogenetic protein 5): involved in, IEA; ISO
- Bmp7 (bone morphogenetic protein 7): involved in, IEA; ISO
- Ctnnb1 (catenin beta 1): involved in, ISO
- En1 (engrailed homeobox 1): acts upstream of or within, ISO | involved in, IEA
- En2 (engrailed homeobox 2): acts upstream of or within, ISO | involved in, IEA
- Kdm2b (lysine demethylase 2B): involved in, ISO
- Neurog3 (neurogenin 3): involved in, IEP PMID:9130143
- Pax6 (paired box 6): involved in, IDA PMID:11880342; IMP PMID:20082710
- Ptf1a (pancreas associated transcription factor 1a): involved in, ISS; IEA; ISO
- Ptn (pleiotrophin): involved in, IEP PMID:9749725
- Shh (sonic hedgehog signaling molecule): acts upstream of or within, ISO | involved in, ISS
- Tgfb2 (transforming growth factor, beta 2): involved in, IEP PMID:11231055
- Wls (Wnt ligand secretion mediator): involved in, IEA; ISO

Genes annotated directly: acts upstream of or within, ISO (11):
Smad9, Smarca4, Neurod1, Gbx2, Gli2, Hoxa1, Smad1, Aldh1a2, Tbr1, Hnf1b, Nfib

Further genes annotated to more specific terms (204):
Aars1, Abat, Abl1, Abl2, Acvr1c, Agtpbp1, Agtr2, Aif1, Ak1, Ak3, Amigo2, Arcn1, Arhgap32, Arl13b, Ascl1, Atf2, Atf5, Atg7, Atic, Atp1b2, Atp2b2, Atp7a, Atrn, Atxn2, B4galt2,
Bcl2, C5ar1, Cacna1a, Caps2, Cbln1, Cbs, Ccdc134, Ccn3, Ccr1, Cd3e, Cdk5, Cdk5r1, Cdk5r2, Cdkn2a, Cend1, Ckb, Ckmt1, Clp1, Cntn1, Cntnap2, Comt, Coq8b, Cplane1, Crhr2, Crk,
Crkl, Ctnna2, Cul5, Cyp11a1, Dab1, Dixdc1, Dlc1, Dll1, Egr2, Enpp1, Ephb1, Ephb2, Esr2, Ezh2, Faim2, Fbxo41, Fcgr2b, Fktn, Flna, Foxa2, Foxc1, Foxp2, Fzd4, Gabrb3, Gart,
Gas1, Gata2, Gba1, Gdf10, Gli1, Glud1, Gnpat, Gpr161, Gpx4, Grid2, Grin1, Grin2b, Grin3a, Grin3b, Gsx2, Hap1, Herc1, Hes1, Hes3, Hnrnpd, Hnrnpk, Hoxa2, Hoxb1, Hoxb2, Hoxb3,
Hspa5, Hspa8, Igf1r, Insr, Itgb1, Kat2a, Kcnc1, Kcne1, Kif14, Klhl1, Kndc1, L1cam, Ldb1, Lef1, Lhx1, Lhx5, Lmx1a, Lmx1b, Lpar1, Lrp6, Mafb, Map2k1, Mdk, Mecp2, mt-Co1,
mt-Nd4, Mtpn, Myh10, Naglu, Nanos1, Ncoa1, Ncoa2, Ncoa3, Ncor1, Ncor2, Ncstn, Neurod2, Nfix, Nhlh2, Nog, Nr2c2, Nrxn1, Ntm, Ogdh, Ophn1, Otx1, Otx2, Pak1, Pcnt, Pdss2,
Pfdn1, Phox2a, Phox2b, Pianp, Plxna2, Pou4f1, Ppargc1a, Prkg1, Prox1, Psap, Psen1, Psmg1, Ptbp2, Ptpn11, Ptprs, Rbfox2, Rere, Rfx4, Rnf7, Rora, Rpgrip1l, Samd4b, Scn5a, Scrib, Sdf4,
Sema4c, Serpine2, Sez6, Sez6l, Sez6l2, Skor2, Slc25a46, Slc4a7, Smo, Socs7, Sstr1, Sstr2, Sstr3, Top2a, Tp53, Trnp1, Ttbk2, Ttc21b, Ttll1, Tuba1a, Ulk1, Uqcrq, Usp9x, Whrn, Wnt1,
Wnt7a, Zbtb18, Zfp365, Zfp423
